# fucose binding

Organism: Homo sapiens
Source: Gene Ontology annotations
Aspect: molecular function
Evidence codes: IBA biological aspect of ancestor; IDA direct assay; IEA electronic annotation; ISS sequence or structural similarity

Binding to fucose, the pentose 6-deoxygalactose.

Genes annotated directly (8):
- ASGR1 (asialoglycoprotein receptor 1): enables, IBA
- FUOM (fucose mutarotase): enables, ISS; IBA; IEA
- ASGR2 (asialoglycoprotein receptor 2): enables, IBA
- CLEC17A (C-type lectin domain containing 17A): enables, IDA PMID:19419970; IBA
- ACR (acrosin): enables, ISS
- CLEC10A (C-type lectin domain containing 10A): enables, IBA
- COLEC11 (collectin subfamily member 11): enables, IDA PMID:20956340
- SELP (selectin P): enables, IDA PMID:7680663

Identifier: GO:0042806
Parent terms: is a monosaccharide binding
